Drosophila hydei: curated Gene Ontology annotations
Source: UniProt-GOA
Evidence codes: IDA direct assay; IEP expression pattern; ISS sequence or structural similarity; NAS non-traceable author statement; TAS traceable author statement

nucleosome assembly (biological process, GO:0006334)
- His4 (Histone H4): involved in, ISS PMID:8487638; involved in, ISS

protein autoprocessing (biological process, GO:0016540)
- hh (Protein hedgehog): involved in, ISS

sperm axoneme assembly (biological process, GO:0007288)
- mst101(1) (Axoneme-associated protein mst101(1)): involved in, IEP PMID:8150205
- mst101(2) (Axoneme-associated protein mst101(2)): involved in, IEP PMID:7957199

sperm individualization (biological process, GO:0007291)
- mst101(3) (Axoneme-associated protein mst101(3)): involved in, IEP PMID:10445506

cytoplasm (cellular component, GO:0005737)
- Gapdh1 (Glyceraldehyde-3-phosphate dehydrogenase): located in, ISS
- mst101(1): located in, IDA PMID:8150205
- hh: located in, ISS
- mst101(2): located in, IDA PMID:7957199

microtubule cytoskeleton (cellular component, GO:0015630)
- Gapdh1: located in, ISS

nucleosome (cellular component, GO:0000786)
- His2A (Histone H2A): part of, NAS PMID:2109309
- His4: part of, ISS PMID:8487638; part of, ISS

nucleus (cellular component, GO:0005634)
- tim (Protein timeless): located in, ISS
- hh: located in, ISS

plasma membrane (cellular component, GO:0005886)
- hh: located in, ISS

DNA binding (molecular function, GO:0003677)
- Ubx (Homeotic protein ultrabithorax): enables, TAS PMID:1673656
- His4: enables, ISS PMID:8487638; enables, ISS

alcohol dehydrogenase (NAD+) activity (molecular function, GO:0004022)
- Adh2 (Alcohol dehydrogenase 2): enables, ISS
- Adh1 (Alcohol dehydrogenase 1): enables, ISS

cholesterol-protein transferase activity (molecular function, GO:0140853)
- hh: enables, ISS

endopeptidase activity (molecular function, GO:0004175)
- hh: enables, ISS

protein-containing complex binding (molecular function, GO:0044877)
- His2B (Histone H2B): enables, ISS (has input NuA4 histone acetyltransferase complex)
